Organism: Drosophila melanogaster
Source: Gene Ontology annotations
Aspect: biological process
Evidence codes: IDA direct assay; IEA electronic annotation; IMP mutant phenotype

Genes annotated directly (4):
- alphaTub67C (alpha-Tubulin at 67C): involved in, IMP PMID:8325246
- Itpr (Inositol 1,4,5,-trisphosphate receptor): involved in, IDA PMID:16216922
- Trl (Trithorax-like): involved in, IMP PMID:8620838
- wupA (wings up A): involved in, IMP PMID:19567471

Genes annotated directly: involved in, IEA (4):
gammaTub37C Sse aurB gammaTub23C

Further genes annotated to more specific terms (248):
Aladin, alphaCOP, aly, Ankle2, Arf1, Arf6, Arp1, Arp10, aub, aurA, aust, Axs, ball, barr, bel, Blm, bond, borr, Brca2, brun, btv, c(2)M, c(3)G, cal1, can,
Cap-D2, Cap-D3, Cap-G, Cap-H2, Cdk1, Cenp-C, Cep135, CG13137, CG42391, CG42399, CG5498, CG8188, CG8679, chb, cid, Cks30A, cmet, Cog3, Cog7, cona, corolla, cort, corto, cpa, cpb,
cup, CycA, CycB, CycG, DCTN1-p150, DCTN2-p50, DCTN3-p24, DCTN4-p62, DCTN5-p25, DCTN6-p27, Det, dgt2, dgt3, dgt4, dgt5, dgt6, Dhc98D, dhd, Dred, east, Eb1, eff, eIF4G2, Ercc1, Fancd2,
feo, Fign, fwd, fws, fzr2, fzy, gammaCOP, glu, grau, Grip128, Grip71, Grip75, Grip91, gwl, hdm, His3.3A, His3.3B, Hmr, HP6, hyd, Incenp, Invadolysin, Kat60, kl-2, Klp10A,
Klp3A, Klp61F, Klp67A, Kmn1, Kmn2, KrT95D, Lam, larp, lds, Lhr, luna, lwr, Mad1, mael, mamo, Mcm5, mei-217, mei-218, mei-38, mei-41, mei-9, mei-P22, mei-S332, mei-W68, Mer,
mgr, Mgtor, mia, Mink, Mis12, Mms19, mod(mdg4), Mps1, msd1, msd5, msps, mst, mtrm, mts, mud, mus301, mus304, mus312, mus81, Myt1, Mzt1, narya, ncd, Ndc80, neb,
nenya, nesd, Nipped-B, Nnf1a, Nnf1b, nod, nudE, Nuf2, Nup154, okr, orb2, Orc2, Orc5, ord, p53, pAbp, pav, pch2, ph-p, PI31, pim, polo, pont, Pp1-87B, Pp1-Y1,
Pp1-Y2, Pp2A-29B, Pp2B-14D, PpD5, PpD6, PpN58A, prod, Rab1, Rab11, RacGAP84C, Rad51D, Rae1, RanGAP, rec, RecQ5, Rint1, rod, Rok, Rpn10, sa, SA1, SAK, Sas-4, sau, scra,
sgg, Slbp, sls, SMC2, sofe, solo, spas, Spc25, spir, spn-A, spn-B, spn-D, spn-E, sra, SRPK, ssp2, sti, Su(var)2-HP2, sub, Synd, Syx13, Syx5, tacc, tef, thoc5,
thr, tomb, Top2, topi, Topors, trem, tum, twe, tws, uno, vas, Vhl, vib, vih, vilya, wac, wdb, wisp, wrd, Xpc, yem, Yeti, Zw10

GO term: nuclear division
The division of a cell nucleus into two nuclei, with DNA and other nuclear contents distributed between the daughter nuclei.
Identifier: GO:0000280
Parent terms: is a organelle fission
Child terms with annotated genes: meiotic nuclear division (171); mitotic nuclear division (106)
